Other interleukin signaling
Rattus norvegicus, Reactome, Enrichment Map gene sets

Identifier: 10185639
Note: members projected from human orthologs

Genes (15):
Ptprz1 Snap25 Stx1a Cd4 Il34 Il16 Vamp2 Stxbp2 Csf1r Casp3 Csf1 Txlna Stx3 Stx4 Sdc1
